# negative regulation of cell fate commitment

Organism: Homo sapiens
Source: Harmonizome dataset GO Biological Process Annotations 2023
Set type: biological process
Association: gene-biological process associations from curated gene annotations
Measurement: association by literature curation

Any process that stops, prevents or reduces the frequency or rate of cell fate commitment. Cell fate commitment is the commitment of cells to specific cell fates and their capacity to differentiate into particular kinds of cells. Positional information is established through protein signals that emanate from a localized source within a cell (the initial one-cell zygote) or within a developmental field. (Gene Ontology, GO_0010454)

Genes (2):
- LOXL3 (lysyl oxidase like 3)
- TBX21 (T-box transcription factor 21)

Link: http://amigo.geneontology.org/amigo/term/GO_0010454
